Organism: Homo sapiens
Source: Harmonizome dataset Phosphosite Textmining Biological Term Annotations
Set type: biological term
Association: protein-biological term associations by occurrence of biological term in abstracts of publications describing phosphosite on protein
Measurement: association by text-mining

Genes (54):
AKT1, APPL1, ARHGEF7, ATF2, ATF7, BAD, BATF, CBLB, CEBPA, CEBPB, CREB1, DAB2, DAPK3, DYNLL2, EIF2S1, FOS, FOXO3, HSF1, IKBKB, IKBKE, JDP2, JUN, JUND, KIT, LAMTOR5,
MAF, MAFA, MAFB, MAP2K4, MAPK1, MAPK14, MAPK3, MAX, MELK, MITF, MYC, NFE2L1, NFE2L2, NFKBIA, NOS3, NR3C1, NRL, PAWR, PKN2, PPP1R12A, PRKAA1, PRKCA, PRKCZ, SGK1, SIK1,
SP1, TP53, TRPC3, USF1

Gene set: zipper
